Organism: Homo sapiens
Source: Orphanet rare diseases and associated genes

Associated genes (2):
- ORAI1 (ORAI calcium release-activated calcium modulator 1): disease-causing germline mutation(s) (gain of function), PMID:24591628
- STIM1 (stromal interaction molecule 1): disease-causing germline mutation(s) (gain of function), PMID:24591628

Disease: Stormorken-Sjaastad-Langslet syndrome
Stormorken-Sjaastad-Langslet syndrome is characterized by thrombocytopathy, asplenia, miosis, muscle fatigue, migraine, dyslexia, and ichthyosis. It has been described in six members of one family. It is transmitted as an autosomal dominant trait.
Identifier: ORPHA:3204
Parent terms: is a Rare syndromic intellectual disability without multiple congenital anomalies/dysmorphic syndrome; is a Rare genetic disorder of the pupil; is a Syndromic constitutional thrombocytopenia; is a Rare disorder of the pupil
